Phenotype: resistance to chemicals: decreased (ansiomycin)
Species: Candida albicans SC5314
Database: Candida Genome Database phenotype annotations
Parent terms: is a resistance to chemicals: decreased

Genes whose perturbation gives this phenotype (1):
- CDR1 (ATP-binding cassette multidrug transporter): reduction of function, heterozygous diploid, classical genetics PMID:15381123
